Organism: Homo sapiens
Source: Harmonizome dataset TargetScan Predicted Nonconserved microRNA Targets
Set type: microRNA
Association: target gene-microRNA associations predicted using nonconserved miRNA seed sequences
Measurement: association by computational motif search

Genes (457):
RAF1, SLC4A10, NCCRP1, ETV7, YME1L1, GANC, ESR2, KIF4B, VASH2, PSME3IP1, NKRF, OLFM2, VAMP1, FMN1, MAPRE3, NKAPL, CACNB3, SELP, RAB21, NR2C2AP, SFPQ, CNGA2, USP34, ZMYM3, CAV1,
ZKSCAN7, CSTPP1, BAIAP3, AP4E1, FAXDC2, DENND1C, ZNF614, ALS2CL, TADA3, PARP16, SH2D3C, BLOC1S3, TENM2, CANX, MRGPRX3, SAYSD1, SDC2, DGKG, M6PR, MCMBP, MLPH, HDAC1, LY6G5C, FXYD5, PRAMEF16,
CD81, RPRD1B, HECTD4, FOXN4, TIMM17A, RHBDD1, NHLRC4, C1orf56, LTBP2, IL22RA2, KLHL18, ANO6, PPM1E, ESPNL, PABIR3, PTPN3, RGS14, CIAPIN1, INTS9, LRP10, SV2A, GRIN2D, MED26, TP53, ARMS2,
CABP5, ZNF862, CHN2, MST1R, ACTR2, ARHGAP27, PIP5K1C, CLBA1, TMEM8B, ASAP3, RTL9, STRA6, ARL2, ARSD, EDA, OBSL1, KCNJ5, GTF3C1, PGAM5, CSMD1, ANKRD26, SDR9C7, DNAAF19, KIF24, DRG2,
CRISP1, MAP7D3, FTO, SPAG7, FOXP3, TSPAN9, UCP3, GFOD2, WDTC1, GRID1, CASK, SLC6A7, NSMF, SASH3, ICOSLG, MICAL3, PLCH1, PTP4A1, PRKCZ, PTDSS2, CRACR2A, POLM, NR2C1, AGK, TAGLN2,
SCNN1G, PHF24, NDUFA11, LRRC18, MINDY4, PYGO2, ZNF781, FANCC, STK10, OPA3, RFX1, GRIA4, ADPRM, SP7, ISCA2, CDHR1, DIRAS1, USP40, GOLGA7B, PCMTD2, NUCB1, ICA1L, LRRC25, TLE3, AP2B1,
IL15RA, CUX1, KIF1B, HOXC13, PIN4, KCNMA1, HS6ST1, BRPF3, TLCD3B, RTP1, MLF1, PPP3R1, NOS1, COLQ, ALDH4A1, FOXS1, ZSCAN9, XPNPEP3, STX1A, CDK9, TAF1C, KATNIP, POU6F1, POM121, RANBP6,
COX10, CCN3, SLC11A1, SYNGR3, LRPAP1, SMAD5, UBE2E1, C8orf33, ZNF518B, GATA4, TCP11L1, SCARB1, DGAT1, DUSP3, EHD4, HUS1, RASGEF1C, PIGY, VANGL2, CD44, SPTBN2, FSTL1, TEX261, BBS1, PLD6,
CSRP1, ZNF169, UBA52, ACAP3, AACS, C1QL1, SLC26A1, POM121C, TARP, VTA1, MAP1LC3A, EPS8L3, PLEKHN1, CYTH3, PAX8, ALS2, GJB4, SAMD9, PNMA6B, PEF1, GZF1, GRK6, FYCO1, PLG, ICMT,
ZNF780A, PHOSPHO1, ENC1, SLC2A5, ZNF229, SLC28A1, ANGPTL1, MAPK14, FGFBP1, WIZ, CDR2L, TMEM87B, TMEM182, EFCAB13, GABRA3, TMEM229B, KNSTRN, THY1, ZNF497, PAK3, CNTLN, TMEM213, PTPRR, KDELR3, ADIPOR1,
S100PBP, HYDIN, TMX3, SLC38A1, EPHA7, MRPL4, DUT, STAM2, CHAC1, PDCD10, ANP32B, IL33, UPK3A, BTBD3, GSTM2, CD209, PPCDC, TMEM94, RALGPS1, PCP4L1, PXT1, SLC8A3, PDLIM4, FGFR1, SMU1,
PPM1F, FKRP, MAFG, PRDM12, FAM221B, ATP2B3, HTR3E, TMEM140, TTC1, GSTM1, NPRL2, NLRP12, C1QTNF1, ABHD15, UBXN1, ATAD1, PLIN4, CTSF, GPD1L, RBM27, CCDC144A, CARD18, SUMF2, GK5, GPRIN3,
DLGAP3, PLPP6, PDE4A, GOT1, PATE1, GJC1, CLTB, DISP2, GATA5, GLE1, EDA2R, NRG1, DPYD, CHRAC1, VAMP2, IL18BP, GCSAM, WASF3, GREM1, VAT1L, TMBIM1, ZNF174, PMM2, TFE3, LOC100287036,
VXN, SYPL2, IVL, GPATCH8, WWOX, ADRA2A, KCNJ5-AS1, VPS13A, RABGEF1, ARHGAP6, MIER2, PRRT1, LRBA, SCMH1, ZSCAN29, FKTN, LPXN, ABCG4, STRADB, ADGRF3, GEMIN6, ANGPTL2, RAB5A, PGAP3, F2RL2,
SCAI, TCTA, PIK3R5, FBXW8, SLC25A23, PARP9, PLS3, PIK3C2B, FOXRED2, TBC1D22A, AMOTL2, D2HGDH, UTP23, DDX10, FMN2, LMTK2, FAM181B, HBEGF, CANT1, SUMO1, PCDH7, C5AR1, CDH23, SLC38A10, MAP6,
KHNYN, SEZ6, MADD, PDE7A, GNGT2, ASB15, CYBC1, ATP7A, CIDEC, WDFY1, DDI1, VAX1, ADRA1B, CENPS-CORT, TREML2, CCND3, GPA33, LCOR, ALDH1A2, TMEM184A, PCSK9, NCR3LG1, STRN, UNC5D, KCTD13,
TRIM46, MANBAL, MECP2, NFKB1, KHDC1, GPALPP1, CORT, NOD1, ZNF662, SERPIND1, CLPTM1, SLC24A2, FAM124A, CDH1, FANCF, PPP2R1A, MMP2, DAND5, CACNB1, TRIM3, VWA8, PGAM4, RUFY4, GAL3ST3, FUNDC2,
BLCAP, WNK3, EIF3D, ISLR2, PRLR, EPS15L1, ARSG, SSPOP, KREMEN1, PTPRN, TMEM98, ASPHD2, MROH8, BEAN1, SEPTIN14, FGF1, CFAP418, GHRHR, CBLN3, MDK, APLNR, FOXD4L3, MEAK7, MYO9A, ADCY1,
HAND1, DKK3, POLR1H, NOX1, LRSAM1, HMGN4, DNAJC5B

Gene set: hsa-miR-3126-5p
Link: http://www.targetscan.org/cgi-bin/targetscan/vert_70/targetscan.cgi?mirg=hsa-miR-3126-5p
